Organism: Mus musculus
Source: singleCellBase
Tissue: Brain

Markers, PMID 30982771 (2):
- Foxj1 (forkhead box J1)
- Cfap44 (cilia and flagella associated protein 44)

Markers, PMID 31768071 (1):
Foxj1

Markers, PMID 32650816 (1):
- Dnah11 (dynein, axonemal, heavy chain 11)

Markers, PMID 32783944 (2):
S100b, Foxj1

Markers, PMID 32973039 (1):
Sema3c

Markers, PMID 33037292 (1):
- Rarres2 (retinoic acid receptor responder (tazarotene induced) 2)

Markers, PMID 31447324 (2):
Drc12 Hdc

Markers, PMID 31551601 (2):
Drc12 Gja1

Cell type: Ependymal cells, Brain
Papers: Single-Cell Transcriptomics Uncovers Glial Progenitor Diversity and Cell Fate Determinants during Development and Gliomagenesis | Stalled developmental programs at the root of pediatric brain tumors | DISC:a highly scalable and accurate inference of gene expression and structure for single-cell transcriptomes using semi-supervised deep learning | Single-Cell Profiling Shows Murine Forebrain Neural Stem Cells Reacquire a Developmental State when Activated for Adult Neurogenesis | Agonist-induced functional analysis and cell sorting associated with single-cell transcriptomics characterizes cell subtypes in normal and pathological brain
